# Ddx5 (DEAD box helicase 5)

Organism: Mus musculus
Source: TransmiR v3, ChIP-seq

Level 1: binding at a predicted promoter (1):
- mmu-mir-101c
